Organism: Sus scrofa
Source: Gene Ontology annotations
Aspect: molecular function
Evidence codes: IEA electronic annotation

Genes annotated directly (3):
- NEDD4 (NEDD4 E3 ubiquitin protein ligase): enables, IEA
- YWHAZ (tyrosine 3-monooxygenase/tryptophan 5-monooxygenase activation protein zeta): enables, IEA
- ZDHHC18 (zinc finger DHHC-type palmitoyltransferase 18): enables, IEA

Further genes annotated to more specific terms (5):
RTF1 SCAF4 PCIF1 SCAF8 LEO1

GO term: phosphoserine residue binding
Binding to a phosphorylated serine residue within a protein.
Identifier: GO:0050815
Parent terms: is a protein phosphorylated amino acid binding
Child terms with annotated genes: RNA polymerase II C-terminal domain phosphoserine binding (5)
